Organism: Mus musculus
Source: miEAA, GO Annotations indirect mature

microRNAs (1):
mmu-miR-148a-3p

microRNA set: negative regulation of type I hypersensitivity (GO:0001811)
